Organism: Homo sapiens
Source: Harmonizome dataset DisGeNET Gene-Disease Associations
Set type: disease
Association: gene-disease associations curated from genetic association studies
Measurement: genetic association by data aggregation from genome-wide association and other genetic association studies

Genes (29):
ADM, AGT, ALB, CCL1, CCL2, CCL3, CCL4, CCL5, CCL7, CFD, CXCL8, CXCR3, DES, ESR1, FAS, IFNG, IL10, IL18, IL1B, IL2, IL2RA, IL6, JUND, NGF, NPHS1,
POMC, PPARG, TNF, WT1

Gene set: Bright Disease
Link: https://www.disgenet.org/browser/0/1/0/C1704377
